Organism: Danio rerio
Source: Gene Ontology annotations
Aspect: biological process
Evidence codes: IBA biological aspect of ancestor; IDA direct assay; IEA electronic annotation; IGI genetic interaction; IMP mutant phenotype; TAS traceable author statement

Genes annotated directly (13):
- bmal2 (basic helix-loop-helix ARNT like 2): acts upstream of or within, IGI with ZFIN:ZDB-MRPHLNO-050420-2, ZFIN:ZDB-MRPHLNO-050420-3, ZFIN:ZDB-MRPHLNO-050420-4, ZFIN:ZDB-MRPHLNO-050420-5 PMID:15657039
- si:dkey-172o19.2 (si:dkey-172o19.2): involved in, IBA
- npas2 (neuronal PAS domain protein 2): acts upstream of or within, IGI with ZFIN:ZDB-MRPHLNO-050119-4, ZFIN:ZDB-MRPHLNO-050420-2, ZFIN:ZDB-MRPHLNO-050420-3, ZFIN:ZDB-MRPHLNO-050420-5 PMID:15657039
- nfil3 (nuclear factor, interleukin 3 regulated): involved in, IEA; IBA
- per1b: acts upstream of or within, TAS PMID:29447387
- clocka: acts upstream of or within, IGI with ZFIN:ZDB-MRPHLNO-050119-4, ZFIN:ZDB-MRPHLNO-050420-2, ZFIN:ZDB-MRPHLNO-050420-4, ZFIN:ZDB-MRPHLNO-050420-5 PMID:15657039; IMP PMID:18569451
- impdh2 (inosine monophosphate dehydrogenase 2): acts upstream of or within, IMP PMID:25714999
- clockb: acts upstream of or within, IGI with ZFIN:ZDB-MRPHLNO-050119-4, ZFIN:ZDB-MRPHLNO-050420-2, ZFIN:ZDB-MRPHLNO-050420-3, ZFIN:ZDB-MRPHLNO-050420-4 PMID:15657039
- rbm4.1 (RNA binding motif protein 4.1): involved in, IBA
- bmal1a (basic helix-loop-helix ARNT like 1a): acts upstream of or within, IGI with ZFIN:ZDB-MRPHLNO-050119-4, ZFIN:ZDB-MRPHLNO-050420-3, ZFIN:ZDB-MRPHLNO-050420-4, ZFIN:ZDB-MRPHLNO-050420-5 PMID:15657039 | involved in, IEA
- bdnf (brain derived neurotrophic factor): acts upstream of or within, IMP PMID:35345456
- bmal1b (basic helix-loop-helix ARNT like 1b): involved in, IBA; IEA
- nfil3-5 (nuclear factor, interleukin 3 regulated, member 5): acts upstream of or within, IDA PMID:26278158

Genes annotated directly: involved in, IEA (6):
htr7a, htr7b, htr7c, htr7d, nocta, noctb

Further genes annotated to more specific terms (23):
- camk1gb (calcium/calmodulin dependent protein kinase IGb)
- ciarta
- ciartb
- cry3a
- cry3b
- egr1 (early growth response 1)
- hdac3 (histone deacetylase 3)
- kdm8 (lysine demethylase 8)
- mycbp2 (MYC binding protein 2)
- nampt1 (nicotinamide phosphoribosyltransferase 1)
- nampt2 (nicotinamide phosphoribosyltransferase 2)
- nfil3-6 (nuclear factor, interleukin 3 regulated, member 6)
- nmu (neuromedin U)
- nmur3 (neuromedin U receptor 3)
- nr0b2a (nuclear receptor subfamily 0, group B, member 2a)
- nr1d1 (nuclear receptor subfamily 1, group d, member 1)
- nr1d2a (nuclear receptor subfamily 1, group D, member 2a)
- per1a
- per2
- per3
- si:ch1073-390k14.1 (si:ch1073-390k14.1)
- si:dkey-22o12.2 (si:dkey-22o12.2)
- zgc:162707 (zgc:162707)

GO term: circadian rhythm
Any biological process in an organism that recurs with a regularity of approximately 24 hours.
Identifier: GO:0007623
Synonyms: circadian process
Parent terms: is a rhythmic process
Child terms with annotated genes: circadian regulation of gene expression (23); circadian behavior (7)
